decreased urination frequency
Mus musculus, Mouse Genome Informatics, Mammalian Phenotype annotations of single-gene genotypes

decreased frequency of urination episodes; urination at long intervals occurs without an decrease in daily volume of urinary output

Identifier: MP:0011536
Synonyms: decreased number of micturition episodes; increased urine voiding intervals; infrequent urination; reduced urinary frequency
Parent terms: is a abnormal urination pattern

Genes whose perturbation gives this phenotype (1):
- Coro1c (coronin, actin binding protein 1C): Coro1c<tm1d(KOMP)Wtsi>/Coro1c<tm1d(KOMP)Wtsi> PMID:31677819
